metaphase/anaphase transition of mitotic cell cycle
Homo sapiens, miEAA, miRPathDB GO Biological process mature

microRNAs (6):
- hsa-miR-192-5p
- hsa-miR-215-5p
- hsa-miR-100-5p
- hsa-miR-193b-3p
- hsa-miR-26a-5p
- hsa-miR-944
